Gene list: PONATINIB
Species: Homo sapiens
Database: Harmonizome dataset DGIdb Drug Targets 2026
Description: A benzamide obtained by the formal condensation of the carboxy group of 3-(imidazo[1,2-b]pyridazin-3-ylethynyl)-4-methylbenzoic acid with the anilino group of 4-[(4-methylpiperazin-1-yl)methyl]-3-(trifluoromethyl)aniline. (Chemical Entities of Biological Interest Ontology, CHEBI_78543)
Link: https://dgidb.org/results?searchType=drug&searchTerms=PONATINIB
Set type: drug
Association: protein-drug associations by data aggregation and curation
Measurement: association by data aggregation

Genes (24):
- ABL1 (ABL proto-oncogene 1, non-receptor tyrosine kinase)
- ABL2 (ABL proto-oncogene 2, non-receptor tyrosine kinase)
- FLT3 (fms related receptor tyrosine kinase 3)
- FGFR2 (fibroblast growth factor receptor 2)
- BCR (BCR activator of RhoGEF and GTPase)
- RET (ret proto-oncogene)
- RIPK3 (receptor interacting serine/threonine kinase 3)
- KIT (KIT proto-oncogene, receptor tyrosine kinase)
- RIPK2 (receptor interacting serine/threonine kinase 2)
- SMARCA4 (SWI/SNF related BAF chromatin remodeling complex subunit ATPase 4)
- FGFR3 (fibroblast growth factor receptor 3)
- CDK19 (cyclin dependent kinase 19)
- FGFR1 (fibroblast growth factor receptor 1)
- PDGFRA (platelet derived growth factor receptor alpha)
- EML4 (EMAP like 4)
- FGFR4 (fibroblast growth factor receptor 4)
- RIPK1 (receptor interacting serine/threonine kinase 1)
- CDK8 (cyclin dependent kinase 8)
- PDGFRB (platelet derived growth factor receptor beta)
- BRAF (B-Raf proto-oncogene, serine/threonine kinase)
- SRC (SRC proto-oncogene, non-receptor tyrosine kinase)
- KRAS (KRas proto-oncogene, GTPase)
- KDR (kinase insert domain receptor)
- YES1 (YES proto-oncogene 1, Src family tyrosine kinase)
